Cell type: Mep, Blood
Species: Homo sapiens
Database: singleCellBase
Papers: Somatic mutations and cell identity linked by Genotyping of Transcriptomes
Tissue: Blood

Markers, PMID 31270458 (1):
FCER1A
